GO term: XTP diphosphatase activity
Species: Xenopus laevis
Database: Gene Ontology annotations
Description: Catalysis of the reaction: XTP + H2O = XMP + H+ + diphosphate.
Identifier: GO:0036222
Synonyms: XTP pyrophosphohydrolase activity; XTPase activity
Parent terms: is a nucleoside triphosphate diphosphatase activity
Aspect: molecular function
Evidence codes: IEA electronic annotation

Genes annotated directly (2):
- itpa.L (inosine triphosphatase L homeolog): enables, IEA
- itpa.S (inosine triphosphatase S homeolog): enables, IEA
